SMAD5 (SMAD family member 5)
Homo sapiens, ChEA3, GTEx co-expression library

Content: the 300 genes whose expression follows the factor's most closely across GTEx samples

Co-expressed genes (300):
RYK, TULP3, ZZZ3, RNF217, EVC2, GNG12, YAP1, ZNF343, LATS1, SEC24B, EEA1, MTAP, CHD9, TMEM43, DENND4C, QSER1, TAF1, FZD6, MAP4K5, ARNT, MED13L, PBRM1, SNX33, ATF7, RAB4B,
SLC38A2, PTAR1, TMTC3, LRIG3, AEBP2, AFF4, CTTNBP2NL, ZMYM1, TUSC2, ATP6V0D1, SP3, KIF21B, ATXN3, PTPN14, MRPL28, DTWD1, SMARCE1, GLI3, MYOF, PRP4K, NCK1, SNTB2, SEPTIN10, TRPM2, NPHP3,
TCF12, EGFR, PHC3, STAG1, EVC, PIAS3, PITPNM1, CNOT12, DPY19L4, FKBP9, CCM2, NIPBL, SS18, PAWR, PUM1, POGLUT3, SMAD4, PKN2, MIEN1, ATP6V0C, UBE2Q2P1, NUP54, SH3D19, NFAT5, DNAJC5,
ZNF791, SHPRH, SPATA2, LSM14A, KLF8, GSK3A, LEPROT, SCAF8, MMP14, FER, DHX15, BCLAF1, UBE2M, RPL7, PHF3, PROKR1, CCAR1, DZIP1L, ZC3HAV1L, MORC3, PDS5A, EIPR1, ZNF354B, VPS9D1, FKBP7,
KCTD9, ANTKMT, ITPRIPL2, NAB1, INO80D, CYFIP2, TBC1D23, PIN1, KLHL20, ARID1B, BTF3, CTDSPL2, ZXDA, TRPM7, ATP6V0B, EXT2, RELL2, CEP44, SMC5, DENND1A, TMEM168, ZBTB8A, BTBD7, ZNF354C, CDKN2D,
JAG1, ARFIP1, TBC1D2B, MID2, WBP2, CRTAP, ZNF665, PGRMC2, VPS36, PIBF1, TRIM4, SEC31A, RBM43, RPL22, PDGFRB, BCL9L, RNF175, ATP10D, OPRL1, PLEKHB2, RBMS1, ZNF12, KCNAB2, RPL23, STK3,
LMNA, BORCS8, GNB4, AJUBA, GPNMB, CYRIB, NOTCH2, SUN1, VGLL4, LAMC1, CAVIN1, FAM114A1, EIF3E, CARMIL2, THOC2, ROGDI, CWC22, STK32C, TAS2R5, LAMC1-AS1, REPS2, ACOT8, MXRA8, CTDSP2, RNFT2,
GABPA, PPIG, MON2, LINC01265, VPS13B, KMT2E, ADGRA2, WRN, ZFP36L1, ESYT2, RPL10A, MTX3, TRIP6, PEX16, NOM1, NOL8, TANC1, MAST3, PARD3B, SUGP1, SENP6, FBXL15, ACVR2A, DMTN, CDK5,
TAF2, NAA38, MAML2, COPE, MYSM1, HOXC6, PTPN21, MLST8, CNOT2, PPIL4, ATP6V1F, ABHD8, LRP6, ANKRD50, HAGH, PRKCZ, ACBD3, RAB39B, PRRC1, LRRC4, CNTLN, LYSMD2, NUP160, ISLR, ZNF644,
CYBRD1, KDSR, FNBP4, ATAD2B, HGSNAT, G3BP1, PAK1, ADAMTS9-AS2, TMEM121B, SPHK2, BICC1, PHIP, ADAP1, RASSF9, BTAF1, PARD6A, TMEM109, SYNCRIP, SPICE1, FOXN3, HMGXB4, GAS1RR, PLEKHA8, ATP6AP1, ETAA1,
SNX9, OTUB1, SNAI3-AS1, BID, LINC01376, U2SURP, ATL3, GOPC, FRMD6, ORAI2, IRF2BP2, RPS3A, CINP, ICE2, RBMS3, FOXRED1, EPS8, DNAJC13, PNPLA6, EHD2, C19orf25, MATK, PRRX1, ACVR1, MORC4,
TTC28, ATP6V1B2, LRIG2, KIRREL1, SLC2A6, SEC61A2, ZKSCAN8, CFAP97, WDR75, CMC2, OSBP2, ZNF654, RASGEF1A, DDA1, NT5M, NUDT16L1, ELK4, PREX1, CCDC106, PDE6D, MIPOL1, CAPN7, ZNF558, BABAM1, LRFN1
